# Muscle Cramp

Organism: Homo sapiens
Source: Harmonizome dataset CTD Gene-Disease Associations
Set type: disease
Association: gene-disease associations by manual literature curation
Measurement: association by literature curation

Genes (423):
TNF, CASP3, BAX, CAT, IL6, CYP3A4, CCL2, BCL2, ICAM1, AKT1, ABCB1, FOS, IL1B, JUN, MAPK3, SOD2, CXCL8, NFKB1, PTGS2, IFNG, PLAT, MAPK1, GSK3B, GFAP, BCL2L1,
TP53, VCAM1, VEGFA, RELA, NFKBIA, IL10, CDKN1A, NOS3, CDK2, NOS2, ATF3, MMP9, SERPINE1, EGR1, TGFB1, EDN1, CASP9, IGF1, AGT, CDKN1B, REN, CFLAR, MAPK14, SERPINB2, BAD,
FGF2, CTNNB1, TIMP1, CDK4, CCND1, MMP2, CYP1A1, COL1A1, RB1, ALB, BIRC3, NPPB, APP, BDNF, CYP2C9, STAT3, HMOX1, CCL5, NPY, MYC, FASLG, SLC22A2, F3, BIRC5, PARP1,
CD44, TNFSF10, CXCL10, COL1A2, FDFT1, ACTA2, CCNB1, CASP8, PPARG, CYP2D6, ABCB11, PENK, CYBA, FOSL2, RAC1, SOD1, BCL2L11, BIRC2, CYP3A5, GSTP1, APOA1, ABCC3, NR1I2, MPO, CLU,
VIM, DDIT3, HRAS, KCNH2, ENPP2, IL4, GADD45A, ID2, NR3C1, TAC1, MAPK8, F2R, CYP1A2, FOSB, PRL, CYP2C8, FLOT1, PCNA, FN1, PDGFRB, ABCA1, FAS, TGFBR2, IL2, INS,
CREB1, ABCC1, NFE2L1, BBC3, ADRB1, PECAM1, CYBB, CCN2, IGFBP4, H2AX, SPP1, NPPA, CCND3, TGFBR1, TRIM2, NR3C2, EIF4EBP1, VDR, ALDH1A1, MYH7, DUSP1, SNCA, SGK1, IKBKB, GRM1,
LHB, ABCC2, G0S2, PTGS1, CALB1, CCNA2, CYCS, ABCC4, GNAS, APOD, IL1A, LYN, SPARC, EDNRA, LDLR, SELP, MYH6, LGALS3, CALCA, CDK1, NGF, TNFSF11, LBP, CASP6, CDKN2A,
TNFRSF11B, JUNB, HSD11B2, THBS1, GAPDH, IL5, SLC1A3, GAL, GJA1, PDCD5, IGF2, ITGAM, CEBPB, ANXA1, PLG, GPNMB, EDNRB, STAR, COL4A1, BAK1, TH, NCF1, HSPA1A, PDYN, PDK1,
HSPB1, MMP13, NPY1R, AKR1C2, CDK5, INHA, CTSB, LCN2, GSTM1, SRGN, DHCR24, C3, CCL3, DIABLO, IGF1R, HIF1A, GAD1, AKR1C3, FOSL1, FOXO1, TNFRSF10B, TUBA4A, NOX4, UGT1A8, AIF1L,
CP, PRKCD, ACKR3, CYP2E1, F2, ESR1, DEPP1, NINJ1, NFE2L2, RAF1, SERPING1, TAGLN, UBE2I, ADRB2, GPX1, RXRA, CAMK2B, CTSL, POMC, SOD3, AVP, IL1R1, TNFRSF1A, EGR2, LOX,
NKX2-1, TNNI3, COL11A1, S100A9, HOMER1, CREBBP, EGFR, THY1, GABRB3, LEP, PIK3R1, EIF5A, HSPA8, MAP3K8, MMP1, PDGFB, YWHAE, BNIP3, CYP11A1, TRH, CD40, RGS2, PLA2G4A, RUNX2, CASP7,
TOP2A, WNT5A, EGR3, PKM, PRKCB, S100A8, TLR4, APOE, ITGB1, STAT1, TBC1D4, CYP1B1, TFRC, MCL1, KCNB1, APOB, DUSP6, XIAP, GH1, ASNS, RHOBTB3, HSPA5, GLRX, CD74, RGS4,
IER3, RRM2, NEFM, VWF, ODC1, MYB, ABCG2, MAP2, PPP1R15A, INSIG1, SLC2A4, HERPUD1, CLTB, EMP1, TGFB2, CYP2B6, POR, CAPN2, AKT2, SELE, GJB2, SLC22A7, NR4A3, NUPR1, CCNE1,
PTK2B, DKK1, SON, TATDN1, E2F1, ERBB2, SIGMAR1, APOM, TNFSF4, NCOA2, GRN, SP1, HMGCS1, MAPT, GUSB, LMO7, ADARB1, ATP2A1, PCOLCE, DPYSL3, CDC42, NCF2, ATF4, SCNN1A, UCHL1,
DRD2, MAP3K5, CAV1, CXCL9, RET, CD14, SCARB1, PTGES, FST, CTTN, PIM1, IL12B, TIMP2, COL7A1, AK3, FSCN1, MMP3, COL6A2, UNG, PPIB, TNC, CXCL5, ATP1A1, HSF1, ERBB4,
AKR1C1, CYP11B2, NEFL, UGT1A1, UGT1A10, HDAC1, NEFH, PPARA, LIF, GCG, ADORA2A, PLAU, KLF4, GSN, STAT5B, TSC22D3, PDGFRA, OCLN, NOS1, ITPR1, CEBPA, DNAJB9, NR4A1, NQO1, NAMPT,
NRP1, PXN, IGFBP3, KDR, EPOR, AURKA, EIF4A1, BAMBI, SIRT1, HOOK1, HSP90AB1, TPD52, RAB31, INSR, GRIN2B, CALD1, OXT, BGLAP, HMGB1, FLT1, SOX17, GAD2, GSTT1

Link: http://ctdbase.org/detail.go?type=disease&acc=MESH:D009120
